primary coenzyme Q10 deficiency 4
Mus musculus, Alliance of Genome Resources disease annotations

A primary coenzyme Q10 deficiency that has material basis in an autosomal recessive mutation of the ADCK3 gene on chromosome 1q42.13.

Identifier: DOID:0070241
Synonyms: autosomal recessive ataxia due to ubiquinone deficiency; autosomal recessive cerebellar ataxia type 2; autosomal recessive spinocerebellar ataxia 9; COQ10D4; COQ8A-related condition; COQ8A-RELATED DISORDERS
Parent terms: is a coenzyme Q10 deficiency disease; is a autosomal recessive cerebellar ataxia
Evidence codes: IEA electronic annotation; TAS traceable author statement

Associated genes (2):
- Coq8b (coenzyme Q8B): implicated via orthology, IEA based on COQ8 (Sce), Coq8 (Dme)
- Coq8a (coenzyme Q8A): implicated, TAS (Coq8a<tm1.1Ics>) PMID:27499294 | implicated via orthology, IEA based on COQ8 (Sce), COQ8A (Hsa), Coq8 (Dme)
